response to denervation involved in regulation of muscle adaptation
Rattus norvegicus, Gene Ontology annotations

Any process that results in a change in state or activity of a cell or an organism (in terms of movement, secretion, enzyme production, gene expression, etc.) as a result of a denervation stimulus. This process occurs as part of the regulation of muscle adaptation.

Identifier: GO:0014894
Parent terms: is a response to muscle inactivity; part of regulation of muscle adaptation
Aspect: biological process
Evidence codes: IEA electronic annotation; IEP expression pattern; IMP mutant phenotype; ISO sequence orthology; ISS sequence or structural similarity

Genes annotated directly (14):
- Hdac4 (histone deacetylase 4): involved in, ISO
- Runx1 (RUNX family transcription factor 1): involved in, IEP PMID:7969143
- Sgca (sarcoglycan, alpha): involved in, IEP PMID:8906620
- Casq1 (calsequestrin 1): involved in, IEP PMID:15138610
- Actn3 (actinin alpha 3): involved in, IEA; ISO
- Dag1 (dystroglycan 1): involved in, IEP PMID:8906620
- Dmd (dystrophin): involved in, IEP PMID:8906620; IEA
- Utrn (utrophin): involved in, IEP PMID:8906620; IEA
- Fbxo32 (F-box protein 32): involved in, ISS; ISO
- Scn5a (sodium voltage-gated channel alpha subunit 5): involved in, IMP PMID:22336133
- Myog (myogenin): involved in, ISS; ISO
- Mtmr4 (myotubularin related protein 4): involved in, IEP PMID:19125695
- Trim63 (tripartite motif containing 63): involved in, ISO
- Nedd4 (NEDD4 E3 ubiquitin protein ligase): involved in, IEP PMID:19125695
